Phenotype: absent endometrium
Species: Mus musculus
Database: Mouse Genome Informatics, Mammalian Phenotype annotations of single-gene genotypes
Description: absence of the glandular mucous membrane lining of the uterine cavity that is hormonally responsive during the estrous/menstrual cycle and during pregnancy
Identifier: MP:0009224
Parent terms: is a abnormal endometrium morphology

Genes whose perturbation gives this phenotype (1):
- Pax8 (paired box 8): Pax8<tm1Pgr>/Pax8<tm1Pgr> PMID:17082261
